# Regulation of Endocytic Recycling (GO:2001135)

Organism: Homo sapiens
Source: Enrichr library GO Biological Process 2026
Set type: genes annotated to a Gene Ontology biological process
Resource: http://www.geneontology.org/

Genes (17):
- RAB11B (RAB11B, member RAS oncogene family)
- ACTN2 (actinin alpha 2)
- INPP5F (inositol polyphosphate-5-phosphatase F)
- PLA2G4E (phospholipase A2 group IVE)
- SH3TC2 (SH3 domain and tetratricopeptide repeats 2)
- RAB11A (RAB11A, member RAS oncogene family)
- RAB11FIP3 (RAB11 family interacting protein 3)
- EHD2 (EH domain containing 2)
- EIPR1 (EARP complex and GARP complex interacting protein 1)
- PLA2G3 (phospholipase A2 group III)
- ARHGAP1 (Rho GTPase activating protein 1)
- ATP9A (ATPase phospholipid transporting 9A)
- SORL1 (sortilin related receptor 1)
- DNAJC13 (DnaJ heat shock protein family (Hsp40) member C13)
- ARHGAP8 (Rho GTPase activating protein 8)
- MTMR4 (myotubularin related protein 4)
- EHD1 (EH domain containing 1)
